Set: PSENEN
Species: Homo sapiens
Database: Harmonizome dataset Pathway Commons Protein-Protein Interactions
Description: presenilin enhancer gamma secretase subunit. Presenilins, which are components of the gamma-secretase protein complex, are required for intramembranous processing of some type I transmembrane proteins, such as the Notch proteins and the beta-amyloid precursor protein. Signaling by Notch receptors mediates a wide range of developmental cell fates. Processing of the beta-amyloid precursor protein generates neurotoxic amyloid beta peptides, the major component of senile plaques associated with Alzheimer's disease. This gene encodes a protein that is required for Notch pathway signaling, and for the activity and accumulation of gamma-secretase. Mutations resulting in haploinsufficiency for this gene cause familial acne inversa-2 (ACNINV2). Alternative splicing results in multiple transcript variants. [provided by RefSeq, Jul 2013] (NCBI Entrez Gene Database, 55851)
Link: http://www.ncbi.nlm.nih.gov/gene/55851
Set type: interacting protein
Association: protein-protein associations from low-throughput or high-throughput protein-protein interaction data
Measurement: association by data aggregation

Genes (48):
- APBB1 (amyloid beta precursor protein binding family B member 1)
- APH1A (aph-1A gamma-secretase subunit)
- APH1B (aph-1B gamma-secretase subunit)
- APP (amyloid beta precursor protein)
- CD44 (CD44 molecule (IN blood group))
- CDH1 (cadherin 1)
- CDH3 (cadherin 3)
- CREB3 (cAMP responsive element binding protein 3)
- CTNNB1 (catenin beta 1)
- DLL1 (delta like canonical Notch ligand 1)
- DTX1 (deltex E3 ubiquitin ligase 1)
- DTX2 (deltex E3 ubiquitin ligase 2)
- DTX4 (deltex E3 ubiquitin ligase 4)
- EPHB1 (EPH receptor B1)
- EPHB2 (EPH receptor B2)
- EPHB3 (EPH receptor B3)
- EPHB4 (EPH receptor B4)
- EPHB6 (EPH receptor B6)
- ERBB4 (erb-b2 receptor tyrosine kinase 4)
- ERLIN2 (ER lipid raft associated 2)
- FTL (ferritin light chain)
- HNF4A (hepatocyte nuclear factor 4 alpha)
- ITGB3BP (integrin subunit beta 3 binding protein)
- LRP1 (LDL receptor related protein 1)
- LRP1B (LDL receptor related protein 1B)
- LRP2 (LDL receptor related protein 2)
- LRP3 (LDL receptor related protein 3)
- LRP4 (LDL receptor related protein 4)
- LRP5 (LDL receptor related protein 5)
- LRP6 (LDL receptor related protein 6)
- NCSTN (nicastrin)
- NECTIN1 (nectin cell adhesion molecule 1)
- NGF (nerve growth factor)
- NGFR (nerve growth factor receptor)
- NOTCH1 (notch receptor 1)
- NOTCH2 (notch receptor 2)
- NOTCH3 (notch receptor 3)
- NOTCH4 (notch receptor 4)
- NRF1 (nuclear respiratory factor 1)
- PSEN1 (presenilin 1)
- PSEN2 (presenilin 2)
- SDC3 (syndecan 3)
- SORT1 (sortilin 1)
- THBD (thrombomodulin)
- TMED10 (transmembrane p24 trafficking protein 10)
- TMED2 (transmembrane p24 trafficking protein 2)
- TRAF6 (TNF receptor associated factor 6)
- ZNF274 (zinc finger protein 274)
